# gem

Organism: Homo sapiens
Source: Harmonizome dataset GeneRIF Biological Term Annotations
Set type: biological term
Association: gene-biological term associations from literature-supported statements describing functions of genes
Measurement: association by literature curation

GTP binding protein overexpressed in skeletal muscle. The protein encoded by this gene belongs to the RAD/GEM family of GTP-binding proteins. It is associated with the inner face of the plasma membrane and could play a role as a regulatory protein in receptor-mediated signal transduction. Alternative splicing occurs at this locus and two transcript variants encoding the same protein have been identified. [provided by RefSeq, Jul 2008] (NCBI Entrez Gene Database, 2669)

Genes (14):
GEM WT1 MIR29A KIF9 GMNN BAX MCL1 EIF5A BCL2 MYCN PPARG GMIP ALDH1A1 TYMS
